voltage-gated sodium channel activity
Xenopus laevis, Gene Ontology annotations

Enables the transmembrane transfer of a sodium ion by a voltage-gated channel. A voltage-gated channel is a channel whose open state is dependent on the voltage across the membrane in which it is embedded.

Identifier: GO:0005248
Synonyms: voltage gated sodium channel activity; voltage-dependent sodium channel activity; voltage-gated sodium ion channel activity; voltage-sensitive sodium channel
Parent terms: is a sodium channel activity
Child terms with annotated genes: voltage-gated sodium channel activity involved in cardiac muscle cell action potential (2)
Aspect: molecular function
Evidence codes: IEA electronic annotation

Genes annotated directly: enables, IEA (4):
tpcn1.L, scn5a.S, scn5a.L, scn1a.S
